GO term: 1,3-beta-glucanosyltransferase activity
Species: Nakaseomyces glabratus CBS 138
Database: Gene Ontology annotations
Description: Catalysis of the splitting and linkage of (1->3)-beta-D-glucan molecules, resulting in (1->3)-beta-D-glucan chain elongation.
Identifier: GO:0042124
Parent terms: is a glucanosyltransferase activity
Aspect: molecular function
Evidence codes: IGI genetic interaction

Genes annotated directly (2):
- GAS1: enables, IGI with SGD:S000004924 PMID:11495979
- GAS2 (1,3-beta-glucanosyltransferase): enables, IGI with SGD:S000004924 PMID:11495979
